HLA-DRB3 (Homo sapiens): relations recorded in curated interaction databases

HLA-DRB3 interacts with ABHD12 (BioGRID) [PMID 33961781]; ADGRF1 (BioGRID) [PMID 33961781]; ANXA11 (BioGRID) [PMID 20458337]; APBB2 (BioGRID) [PMID 33961781]; ASIC1 (BioGRID) [PMID 33961781]; ASIC4 (BioGRID) [PMID 33961781]; ATP1A3 (BioGRID) [PMID 33961781]; ATP1B1 (BioGRID) [PMID 20458337]; ATP6AP2 (BioGRID) [PMID 33961781]; BACE2 (BioGRID) [PMID 33961781]; BTNL2 (BioGRID) [PMID 33961781]; C1QL1 (BioGRID) [PMID 33961781]; CALR (IntAct) [PMID 32814053]; CD74 (BioGRID) [PMID 33961781]; CDCA8 (IntAct/BioGRID) [PMID 21988832]; CHST8 (BioGRID) [PMID 33961781]; CLEC2D (BioGRID) [PMID 33961781]; CLSTN3 (BioGRID) [PMID 33961781]; CNNM1 (BioGRID) [PMID 33961781]; CTAG1A (HPRD) [PMID 11782380]; CTAG1B (HPRD) [PMID 11782380]; DGCR2 (BioGRID) [PMID 33961781]; DLST (IntAct) [PMID 32814053]; DNAJC16 (BioGRID) [PMID 33961781]; DNAJC3 (BioGRID) [PMID 33961781].
HLA-DRB3 interacts with ENTPD2 (BioGRID) [PMID 33961781]; FCN3 (BioGRID) [PMID 33961781]; HFE (BioGRID) [PMID 33961781]; HLA-A (BioGRID) [PMID 33961781]; HLA-C (BioGRID) [PMID 33961781]; HLA-DPA1 (BioGRID) [PMID 33961781]; HLA-DQA1 (BioGRID) [PMID 33961781]; HLA-DQB1 (BioGRID) [PMID 33961781]; HLA-DRA (BioGRID) [PMID 33961781]; HLA-DRB1 (IntAct/BioGRID) [PMID 26186194, 28514442, 33961781]; HLA-E (BioGRID) [PMID 33961781]; HLA-F (BioGRID) [PMID 33961781]; HLA-G (BioGRID) [PMID 33961781]; HSP90AA1 (BioGRID) [PMID 20458337]; HSP90AB1 (BioGRID) [PMID 20458337]; HSPA5 (BioGRID) [PMID 33961781]; HSPA8 (BioGRID) [PMID 20458337]; IL27RA (BioGRID) [PMID 33961781]; ITM2B (BioGRID) [PMID 33961781]; KLRD1 (BioGRID) [PMID 33961781]; LDLR (BioGRID) [PMID 33961781]; MAP3K13 (IntAct/BioGRID) [PMID 21988832]; MPZL2 (BioGRID) [PMID 33961781]; MS4A1 (BioGRID) [PMID 20458337]; NAXD (BioGRID) [PMID 33961781].
HLA-DRB3 interacts with NEK7 (IntAct) [PMID 32814053]; PDE3B (BioGRID) [PMID 33961781]; PKM (BioGRID) [PMID 20458337]; POMC (BioGRID/HPRD) [PMID 7477400]; PSMD1 (BioGRID) [PMID 33961781]; RNF149 (BioGRID) [PMID 33961781]; SARAF (BioGRID) [PMID 33961781]; SDF2L1 (BioGRID) [PMID 33961781]; SELENON (IntAct/BioGRID) [PMID 26186194, 28514442, 33961781]; SEMA4F (BioGRID) [PMID 26186194]; SFTPC (BioGRID) [PMID 33961781]; STARD3 (BioGRID) [PMID 33961781]; TMEM106A (BioGRID) [PMID 33961781]; TMEM106B (BioGRID) [PMID 33961781]; TMEM131L (BioGRID) [PMID 33961781]; TMEM67 (BioGRID) [PMID 33961781]; TUBA1A (BioGRID) [PMID 33961781]; TUBB8 (BioGRID) [PMID 33961781]; UBB (BioGRID) [PMID 33961781]; YWHAE (BioGRID) [PMID 20458337]; ZDHHC17 (IntAct) [PMID 24705354].